Hyperphosphatemia
Homo sapiens, Enrichr library GeDiPNet 2023

Set type: genes associated with a disease
Resource: http://gedipnet.bicnirrh.res.in/

Genes (20):
FGF23, RYR1, FAM111A, LMNA, PRKAR1A, KL, PDE4D, GNAS-AS1, PTH, CACNA1S, TNFRSF11B, PGAP2, STX16, GNAS, GNA11, ZMPSTE24, GCM2, TBCE, GALNT3, CASR
